Absent Bell phenomenon
Homo sapiens, Human Phenotype Ontology gene annotations

The Bell phenomenon is the reflex upward movement of the front of the eyeball when the eyelids close (or blink). It protects the eye by helping to keep the cornea moist. This term refers to a lack of this phenomenon, which can be observed with certain conditions such as congenital fibrosis of the extraocular muscles.

Identifier: HP:6000709
Synonyms: Absent palpebral-oculogyric reflex
Parent terms: is a Abnormal involuntary eye movements

Genes with this phenotype in their diseases (6):
- TUBB3 (tubulin beta 3 class III): Congenital fibrosis of extraocular muscles (ORPHA:45358, very frequent)
- PHOX2A (paired like homeobox 2A): Congenital fibrosis of extraocular muscles (ORPHA:45358, very frequent)
- KIF21A (kinesin family member 21A): Congenital fibrosis of extraocular muscles (ORPHA:45358, very frequent)
- TUBA1A (tubulin alpha 1a): Congenital fibrosis of extraocular muscles (ORPHA:45358, very frequent)
- COL25A1 (collagen type XXV alpha 1 chain): Congenital fibrosis of extraocular muscles (ORPHA:45358, very frequent)
- TUBB2B (tubulin beta 2B class IIb): Congenital fibrosis of extraocular muscles (ORPHA:45358, very frequent)
